Compound: PD226788
Species: Homo sapiens
Database: Probes & Drugs

Targets (5):
- HTR1A (5-hydroxytryptamine receptor 1A): biochemical pActivity 5.89
- HTR1B (5-hydroxytryptamine receptor 1B): biochemical pActivity 6.1
- HTR1D (5-hydroxytryptamine receptor 1D): biochemical pActivity 5.97
- HTR2C (5-hydroxytryptamine receptor 2C): biochemical pActivity 6.16
- HTR6 (5-hydroxytryptamine receptor 6): biochemical pActivity 7.1; cellular pActivity 7.01
